# INDELOXAZINE

Organism: Homo sapiens
Source: Probes & Drugs

Targets (9):
- HTR2B (5-hydroxytryptamine receptor 2B): cellular pActivity 5.28
- HRH1 (histamine receptor H1): biochemical pActivity 4.77
- SLC6A2 (solute carrier family 6 member 2): biochemical pActivity 6.16
- HTR3A (5-hydroxytryptamine receptor 3A): biochemical pActivity 4.6
- OPRD1 (opioid receptor delta 1): biochemical pActivity 4.66
- SLC6A4 (solute carrier family 6 member 4): biochemical pActivity 7.33
- HTR2A (5-hydroxytryptamine receptor 2A): cellular pActivity 4.77
- OPRK1 (opioid receptor kappa 1): biochemical pActivity 4.6
- SLC6A3 (solute carrier family 6 member 3): biochemical pActivity 4.92
